Organism: Homo sapiens
Source: Enrichr library Rummagene transcription factors
Set type: gene sets mined from supplementary tables of open-access papers
Resource: https://rummagene.com/

Genes (109):
ABCC5, ABHD4, AEN, AK1, ALOX15B, APAF1, APP, ATF3, BAIAP2, BAK1, BAX, BMP2, BTG1, CASP1, CCNG1, CCNK, CCP110, CD82, CDH13, CDKN1A, CDKN2A, CDKN2AIP, CDKN2B, CGRRF1, CLCA2,
CTSD, DDB2, DEF6, DGKA, DRAM1, EPHA2, EPHX1, EPS8L2, F2R, FAM162A, FAS, FBXW7, FDXR, FOS, FUCA1, GADD45A, GM2A, HEXIM1, HINT1, HRAS, IER5, IFI30, IL1A, ITGB4, JAG2,
JUN, KIF13B, KLF4, KLK8, LIF, MDM2, MKNK2, MXD1, MXD4, NUPR1, PHLDA3, PIDD1, PITPNC1, PLK2, PLK3, PLXNB2, POLH, PPM1D, PRMT2, PTPN14, PTPRE, RAD9A, RALGDS, RAP2B, RETSAT,
RGS16, RHBDF2, RNF19B, RRAD, RXRA, S100A10, S100A4, SDC1, SEC61A1, SERPINB5, SFN, SLC35D1, SLC7A11, SP1, SPHK1, ST14, STEAP3, STOM, TAX1BP3, TCN2, TGFA, TGFB1, TM7SF3, TNFSF9, TP53,
TP63, TRAF4, TRAFD1, TXNIP, UPP1, VWA5A, WRAP73, XPC, ZMAT3

Gene set: PMC9279158-41588 2022 1100 MOESM3 ESM.xlsx-Supplementary Table 2-HALLMARK P53 PATHWAY TP53
Study: PMC9279158
